Gene set: PMC4739772-elife-09594-supp5.xlsx-Genes up-down-Unnamed 4
Species: Homo sapiens
Database: Enrichr library Rummagene signatures
Study: PMC4739772
Set type: gene sets mined from supplementary tables of open-access papers
Resource: https://rummagene.com/

Labelled up (370):
ABCA1, ABCA12, ABCA13, ABCA4, ABCB5, ABCB7, ABCC4, ABCF2, ABCF2-H2BK1, ABCF3, ACAD10, ACADSB, ACAT2, ACOD1, ACP1, ACSF2, ACSS2, ADGRF5, ADSS1, ADSS2, AFG3L2, AK2, AK3, ALDH1A2, ALDH2,
ALPG, ALPI, ALPP, AMT, ANKRD16, ANKRD42, APEX1, APH1A, APOD, APRT, AQP1, AQP12A, AQP12B, ARPP19, ASL, ASPH, ASS1, ATIC, ATP5F1A, ATP5F1B, ATP5F1C, ATP6V1F, AURKC, B3GNT3, B3GNT6,
B4GALT3, BCAR1, BCAT2, BDH2, BHLHA9, BRD2, BRD3, BRD4, BRDT, BRI3, CAD, CARS2, CCDC97, CCNE2, CD109, CD55, CDCA7, CDK5RAP1, CEACAM1, CEACAM5, CEACAM6, CEACAM7, CFLAR, CKAP2, CLPP,
CLPX, CMKLR1, CNDP2, COL12A1, COLQ, COMMD4, COMT, COPS5, COQ3, COX11, CPA1, CPS1, CR1, CR1L, CRY2, CRYBB2, CRYBG3, CRYGC, CRYL1, CS, CTH, CTPS1, CTSE, CYP1A1, CYP2E1,
D2HGDH, DARS2, DBI, DDX19A, DDX23, DDX25, DHFR, DHFR2, DHODH, DHTKD1, DLST, DMBT1, DNAH17, DPP10, DPYSL5, ECI2, EHHADH, ENO2, ETFDH, ETHE1, EWSR1, FAM168B, FAM169A, FARSA, FBP1,
FKBP1B, FKBP9, FMO5, FNDC7, GALR2, GAPDH, GART, GCH1, GFM1, GIMAP7, GKN1, GLDC, GLO1, GLRX, GMDS, GOT2, GPHN, GPR33, GPT, GPT2, GPX1, GRPEL1, GSTO1, GUF1, GUK1,
H1-5, HACD2, HACL1, HACL2, HADH, HAGH, HBS1L, HINT1, HMCN1, HSD17B3, HSD17B6, HSD17B8, HSPA9, HSPD1, IARS2, IFITM2, IFITM3, IFITM5, IL18RAP, IMPA1, IMPDH2, INMT, INTS2, ISCA2, ISCU,
JCHAIN, KNOP1, KRT15, KRT16, L1TD1, LAP3, LGSN, LONP1, LONP2, LRRC69, LYG2, LYRM2, LYZ, MAPK14, MAT2A, MCAT, MDH1, METAP1, METTL15, METTL15P1, METTL3, MMAA, MMUT, MRM2, MRPL11,
MRPL13, MRPL2, MRPL20, MRPL3, MRPS11, MRPS12, MRPS16, MRPS5, MRPS7, MT-ATP6, MT-CO1, MT-CO2, MT-CO3, MT-CYB, MT-ND1, MT-ND2, MT-ND4, MT-ND5, MTHFD2, MTIF2, MTR, MUC4, MYH2, NADK, NANP,
NDUFAB1, NDUFS1, NDUFS2, NDUFS7, NDUFS8, NDUFV1, NDUFV2, NFATC2IP, NKAIN2, NME3, NNMT, NNT, NPL, NUBPL, NUP37, NYNRIN, OCM, OCM2, OGDH, OGDHL, OSGEPL1, OTC, OXSM, PACRGL, PAIP1,
PAPSS1, PATL2, PBDC1, PCCA, PCCB, PCK1, PCMT1, PDF, PGAM2, PIN4, PNPT1, POLN, POLR2A, POLR3B, POU3F2, PPIL1, PRDX2, PRDX3, PRDX5, PREP, PRL, PRSS1, PRSS2, PRSS3, PRSS3P2,
PRSS8, PSAT1, PSG1, PSG3, PSG4, PSG6, PSG7, PSG8, PSG9, QRSL1, RAD1, RDH16, RENBP, REXO2, RHOBTB2, RPL23, RPS19BP1, RRM1, RTL1, S100A4, S100Z, SDHA, SDHB, SDS, SERP1,
SETD1A, SHMT2, SKP2, SLBP, SLC25A48, SLC26A11, SLC35A5, SLC39A12, SLX4IP, SMAP1, SMC2, SMC3, SMPDL3B, SOD2, SPEN, SRI, ST3GAL6, STX7, SUCLA2, SUCLG1, SUCLG2, SUGCT, SULT1A1, SULT1A2, SULT1A3,
SULT1A4, SULT1B1, SUMF1, SUSD4, TAP1, TARS3, TAS2R19, TAS2R20, TAS2R30, TAS2R31, TAS2R33, TAS2R36, TAS2R43, TAS2R45, TAS2R46, TAS2R50, TAT, TATDN3, TGDS, THOP1, TKT, TMPRSS11F, TRIM23, TRIM27, TRIM39,
TRMT2A, TRMU, TRNT1, TRPV5, TRPV6, TSFM, TTC6, TUFM, TXN2, TYMS, UCKL1, UFM1, UMOD, UPK3A, UQCRFS1, UQCRFS1P1, UROD, XDH, YARS2, ZPLD1
